Organism: Saccharomyces cerevisiae S288C
Source: Saccharomyces Genome Database phenotype annotations

Genes whose perturbation gives this phenotype (1):
- PIB2 (Pib2p): null, classical genetics, nitrogen starvation, restimulation with cysteine does not reduce Tor1p vacuolar membrane proximal puncta in nitrogen-star PMID:38127619; null, classical genetics, nitrogen starvation, restimulation with cysteine does not reduce the recruitment of Atg2p to the phagophore assembly site PMID:38127619

Phenotype: protein/peptide distribution: abnormal (L-cysteine)
Parent terms: is a protein/peptide distribution: abnormal
